Organism: Schizosaccharomyces pombe
Source: Gene Ontology annotations
Aspect: molecular function
Evidence codes: IBA biological aspect of ancestor; IEA electronic annotation; IMP mutant phenotype; ISO sequence orthology; ISS sequence or structural similarity

Genes annotated directly (2):
- cta4 (P-type calcium transport ATPase Cta4): enables, ISO; ISS; IBA; IEA
- yta4 (ATPase Msp1): enables, IMP (has input fis1; part of negative regulation of mitochondrial fission) PMID:37590302; IEA

GO term: membrane protein dislocase activity
The activity of removing a protein from a membrane, by binding to a transmembrane helical fragment of a tail-anchored protein and releasing it from the the hydrophobic region of one or both lipid bilayers. The reaction is driven by ATP hydrolysis.
Identifier: GO:0140567
Parent terms: is a protein carrier activity; is a ATP-dependent activity
